Organism: Homo sapiens
Source: miEAA, miRWalk GO mature

microRNAs (47):
- hsa-let-7a-5p
- hsa-let-7b-5p
- hsa-let-7c-5p
- hsa-miR-1-3p
- hsa-miR-100-5p
- hsa-miR-124-3p
- hsa-miR-128-3p
- hsa-miR-1301-3p
- hsa-miR-130b-3p
- hsa-miR-146b-5p
- hsa-miR-148a-3p
- hsa-miR-148b-3p
- hsa-miR-155-5p
- hsa-miR-17-5p
- hsa-miR-181a-5p
- hsa-miR-181c-5p
- hsa-miR-186-5p
- hsa-miR-18a-3p
- hsa-miR-192-5p
- hsa-miR-193b-3p
- hsa-miR-197-3p
- hsa-miR-21-5p
- hsa-miR-214-3p
- hsa-miR-215-5p
- hsa-miR-22-3p
- hsa-miR-221-3p
- hsa-miR-222-3p
- hsa-miR-224-5p
- hsa-miR-23a-3p
- hsa-miR-26b-5p
- hsa-miR-320a-3p
- hsa-miR-331-3p
- hsa-miR-335-5p
- hsa-miR-33a-5p
- hsa-miR-375-3p
- hsa-miR-421
- hsa-miR-425-5p
- hsa-miR-484
- hsa-miR-652-3p
- hsa-miR-7-5p
- hsa-miR-744-5p
- hsa-miR-877-3p
- hsa-miR-92a-3p
- hsa-miR-92b-3p
- hsa-miR-93-5p
- hsa-miR-98-5p
- hsa-miR-99b-3p

microRNA set: GO0007286 spermatid development
